# abnormal bending of dorsal trunk

Organism: Xenopus laevis
Source: Xenbase phenotype annotations

Any abnormal bending of the dorsal trunk.

Genes whose perturbation gives this phenotype (4):
- ccdc88c.L (coiled-coil domain containing 88C L homeolog): mRNA injection PMID:16026968
- ccdc88c.S (coiled-coil domain containing 88C S homeolog): mRNA injection PMID:16026968
- vangl2.L (VANGL planar cell polarity protein 2 L homeolog): mRNA injection PMID:16026968
- vangl2.S (VANGL planar cell polarity protein 2 S homeolog): mRNA injection PMID:16026968

Identifier: XPO:0103704
Synonyms: abnormally bending dorsal trunk
